calcium ion homeostasis (GO:0055074)
Saccharomyces cerevisiae, YeastEnrichr library GO Biological Process 2018

Set type: genes annotated to a Gene Ontology biological process

Genes (14):
CCC1, CDC43, CSG2, ECM27, FLC2, GDT1, PGM2, PMC1, PMR1, SPF1, VCX1, VMA2, VNX1, YPK9
